Organism: Homo sapiens
Source: Alliance of Genome Resources disease annotations
Evidence codes: IAGP association of genotype and phenotype; IEA electronic annotation

Associated genes (3):
- ACE (angiotensin I converting enzyme): implicated, IAGP PMID:14765837
- IFT88 (intraflagellar transport 88): implicated via orthology, IEA based on Ift88 (Mmu)
- MTHFR (methylenetetrahydrofolate reductase): implicated, IAGP PMID:26813460

Further genes annotated to more specific terms (12):
DZIP1 AGT DCHS1 IL10 FBN1 TSHR SH3PXD2B PLAU FLNA MAP3K7 DES HLA-B

Disease: mitral valve disease
Identifier: DOID:61
Synonyms: chronic rheumatic mitral valve; disease of mitral valve; Mitral RH valve dis.; rheumatic disease of mitral valve; Rheumatic mitral insufficiency; rheumatic mitral valve changes
Parent terms: is a heart valve disease
Child terms with annotated genes: mitral valve insufficiency (1); mitral valve stenosis (1); mitral valve prolapse (11)
